# regulation of Fas signaling pathway

Organism: Bos taurus
Source: Gene Ontology annotations
Aspect: biological process
Evidence codes: IEA electronic annotation

Any process that modulates the frequency, rate or extent of Fas signaling pathway.

Genes annotated directly (1):
- ZDHHC7 (zinc finger DHHC-type palmitoyltransferase 7): involved in, IEA

Identifier: GO:1902044
Synonyms: regulation of Apo-1 signaling pathway; regulation of CD95 signaling pathway; regulation of Fas receptor signaling pathway; regulation of FasR signaling pathway
Parent terms: is a regulation of signal transduction
Regulates: regulates Fas signaling pathway
